# agnathia-otocephaly complex

Organism: Homo sapiens
Source: Rat Genome Database disease ontology annotations
Evidence codes: EXP inferred from experiment; IAGP association of genotype and phenotype; ISS sequence or structural similarity

A physical disorder characterized by mandibular hypoplasia or agnathia, ventromedial auricular malposition (melotia) and/or auricular fusion (synotia), and microstomia with oroglossal hypoplasia or aglossia. Holoprosencephaly is the most commonly identified association, but skeletal, genitourinary and cardiovascular anomalies and situs inversus have been reported.

Genes annotated directly (3):
- FOXH1 (forkhead box H1): ISS from MouseDO
- PRRX1 (paired related homeobox 1): EXP from CTD PMID:23444262; IAGP from ClinVar; IAGP from OMIM; 1 more
- TRAPPC10 (trafficking protein particle complex subunit 10): ISS from MouseDO

Identifier: DOID:0060341
Synonyms: agnathia-holoprosencephaly; agnathia-holoprosencephaly-situs inversus syndrome; AGOTC; dysgnathia complex; dysgnathia complex, agnathia-holoprosencephaly; otocephaly
Parent terms: is a physical disorder; is a holoprosencephaly; is a Jaw Abnormalities
